# raf-1

Organism: Homo sapiens
Source: Harmonizome dataset Phosphosite Textmining Biological Term Annotations
Set type: biological term
Association: protein-biological term associations by occurrence of biological term in abstracts of publications describing phosphosite on protein
Measurement: association by text-mining

Raf-1 proto-oncogene, serine/threonine kinase. This gene is the cellular homolog of viral raf gene (v-raf). The encoded protein is a MAP kinase kinase kinase (MAP3K), which functions downstream of the Ras family of membrane associated GTPases to which it binds directly. Once activated, the cellular RAF1 protein can phosphorylate to activate the dual specificity protein kinases MEK1 and MEK2, which in turn phosphorylate to activate the serine/threonine specific protein kinases, ERK1 and ERK2. Activated ERKs are pleiotropic effectors of cell physiology and play an important role in the control of gene expression involved in the cell division cycle, apoptosis, cell differentiation and cell migration. Mutations in this gene are associated with Noonan syndrome 5 and LEOPARD syndrome 2. [provided by RefSeq, Jul 2008] (NCBI Entrez Gene Database, 5894)

Genes (56):
- AKT1 (AKT serine/threonine kinase 1)
- ARAF (A-Raf proto-oncogene, serine/threonine kinase)
- ATM (ATM serine/threonine kinase)
- BAD (BCL2 associated agonist of cell death)
- BRAF (B-Raf proto-oncogene, serine/threonine kinase)
- CDK10 (cyclin dependent kinase 10)
- CDK2 (cyclin dependent kinase 2)
- CREB1 (cAMP responsive element binding protein 1)
- CSF2RB (colony stimulating factor 2 receptor subunit beta)
- DAPP1 (dual adaptor of phosphotyrosine and 3-phosphoinositides 1)
- EGFR (epidermal growth factor receptor)
- ELK1 (ETS transcription factor ELK1)
- GSK3A (glycogen synthase kinase 3 alpha)
- GSK3B (glycogen synthase kinase 3 beta)
- IFI16 (interferon gamma inducible protein 16)
- JUN (Jun proto-oncogene, AP-1 transcription factor subunit)
- KRAS (KRas proto-oncogene, GTPase)
- KSR1 (kinase suppressor of ras 1)
- L1CAM (L1 cell adhesion molecule)
- MAP2K1 (mitogen-activated protein kinase kinase 1)
- MAP2K2 (mitogen-activated protein kinase kinase 2)
- MAPK1 (mitogen-activated protein kinase 1)
- MAPK14 (mitogen-activated protein kinase 14)
- MAPK3 (mitogen-activated protein kinase 3)
- MAPK8IP3 (mitogen-activated protein kinase 8 interacting protein 3)
- NFKBIA (NFKB inhibitor alpha)
- PAK1 (p21 (RAC1) activated kinase 1)
- PDGFRB (platelet derived growth factor receptor beta)
- PEBP1 (phosphatidylethanolamine binding protein 1)
- PHB1 (prohibitin 1)
- PIK3R2 (phosphoinositide-3-kinase regulatory subunit 2)
- PIN1 (peptidylprolyl cis/trans isomerase, NIMA-interacting 1)
- PLA2G4A (phospholipase A2 group IVA)
- PLD1 (phospholipase D1)
- PPP1R12A (protein phosphatase 1 regulatory subunit 12A)
- PRKCD (protein kinase C delta)
- PRKCZ (protein kinase C zeta)
- PTEN (phosphatase and tensin homolog)
- PTK2 (protein tyrosine kinase 2)
- PTPN3 (protein tyrosine phosphatase non-receptor type 3)
- RAF1 (Raf-1 proto-oncogene, serine/threonine kinase)
- RAP1A (RAP1A, member of RAS oncogene family)
- RB1 (RB transcriptional corepressor 1)
- RGS19 (regulator of G protein signaling 19)
- RMDN3 (regulator of microtubule dynamics 3)
- RPS6KA1 (ribosomal protein S6 kinase A1)
- RPS6KB1 (ribosomal protein S6 kinase B1)
- SHC1 (SHC adaptor protein 1)
- STAT1 (signal transducer and activator of transcription 1)
- STAT3 (signal transducer and activator of transcription 3)
- STK3 (serine/threonine kinase 3)
- STMN1 (stathmin 1)
- TP53 (tumor protein p53)
- TTK (TTK protein kinase)
- YWHAB (tyrosine 3-monooxygenase/tryptophan 5-monooxygenase activation protein beta)
- YWHAZ (tyrosine 3-monooxygenase/tryptophan 5-monooxygenase activation protein zeta)
